# intrinsic component of golgi membrane

Organism: Homo sapiens
Source: Harmonizome dataset COMPARTMENTS Text-mining Protein Localization Evidence Scores
Set type: cellular component
Association: protein-cellular component associations from automated text-mining of biomedical literature
Measurement: association by text-mining

The component of the Golgi membrane consisting of gene products and protein complexes that have some covalently attached part (e.g. peptide sequence or GPI anchor), which spans or is embedded in one or both leaflets of the membrane. (Gene Ontology, GO_0031228)

Genes (7):
GOLIM4, GOLGA5, BACE1, COG1, COPE, OCRL, CLN3
